Transcription factor: TFAP2D (transcription factor AP-2 delta)
Species: Homo sapiens
Database: ChEA3 tissue library, lymphatic
Content: genes co-expressed with the factor in samples of this tissue

Co-expressed genes (300):
TINAG, BRDTP1, PACSIN1, CIAO2AP2, RP4-639J15.2, TRBJ1-2, SMIM43, CX3CR1, RP11-603B24.1, CTC-295J13.3, RP11-728L1.1, SPINK13, FCGR1CP, TRBJ1-3, KRT72, TRBJ2-2P, WSCD2, TRBJ1-4, RP6-29D12.3, TRBJ1-6, TRAV21, LEUTX, CXCL9, CCL18, LIPM,
FOXB1, IL21, LIN28AP2, TRBJ1-5, AC004920.2, KRT74, B2M, RASGEF1A, SH2D1A, OR52A5, GSTM3P1, TRBV6-5, OR2I1, TRAV8-4, RUFY4, GZMM, FSTL5, PFN1, CFAP53, CD28, IGHV1OR15-1, RP11-294C11.4, POU3F1, NDUFA5P8, AP001506.1,
IGHJ1P, RP11-492O8.1, UBD, TRBJ2-4, LONRF2P1, RP1-161N10.1, KRT73, MBD3L4, SPANXB1, SSBP4, R3HDM2P1, BCHE, RP11-223J6.1, RP11-363I22.3, TRBJ1-1, COTL1, BAX, DASS-397D15.5, CCNE1, RP13-577H12.3, AMH, AC008746.10, TMEM174, IL12B, PRPS1,
TRBJ2-6, RP11-347H15.3, CDK5P1, XXBAC-BPG170G13.31, HPSE, FCN1, MAP4K1, CDC25B, RP11-88I21.1, LPAR2, TNFRSF8, OR52A4P, TRIB2, CALM3, RP11-68E19.1, TRBJ2-5, TNIP3, SLIT2, DGKI, NT5C1A, KEL, TCEAL5, BMP10, LGALS13, LINC00431,
FCGR1BP, PF4V1, CTLA4, IGHVIII-2-1, EXOSC9, GRID2, PPM1M, TEX13D, B3GAT1, PDE1B, CNN2, TMSB4X, BIRC7, C1QC, TRAJ47, UBE2S, GBP1, OR52E2, CXCR2P1, SUMO1, CCR5, SLAMF8, RHOXF1, SMPDL3A, IDO1,
OR6C65, C1QA, PLA2G2D, RP11-403B2.3, OR4C6, DPP3P1, CYRIB, PLEK, SLC25A5, OR52E3P, ICOS, DEFB129, MAGEA6, CDHR3, CTD-3187F8.6, RP11-109G23.1, SLCO4A1, ADAMDEC1, CXCL6, RADX, RELL2, DCAF8L1, RASSF4, AC069257.6, RPL8,
ACTR2, CACNG5, CXCL11, RP1-85D24.3, RP11-487E1.2, ZBED10P, AC019206.1, U2AF2, RP11-494O16.3, NPL, WFDC10B, EFHD2, DENND2D, WDR75, LILRB2, CASP5, NMUR2, YY1P2, ABHD17A, OBP2B, RAB27A, CORO1B, CLEC10A, RUMY2, ARB2BP,
AIFM3, PABIR2, ARPC1B, TUBB4A, RINL, RP5-1014O16.1, WFDC3, CH507-9B2.3, TRIM64FP, TMEM190, RP11-281H11.2, ANKRD22, RP11-66B24.3, RP11-745K9.2, RP11-20E23.1, RP11-27G13.5, SSR1P2, RUMY4, JAKMIP1, RP1-229K20.5, SDR42E1P3, RP11-318G8.1, KSR1, CHAF1A, RP11-359B20.5,
CXCL10, GMFG, TEDC1, RP11-603B24.6, TRAV18, FCF1P4, OR52E1, HPRT1, LMNB1, RP5-1055C14.6, RP11-673C5.1, RUMY3, DASS-312M4.10, S1PR4, WDR62, AC079325.6, SECTM1, MAF, ATP5MC1P1, PRELID2P1, IL22RA1, IGLV5-48, MARCO, H2AX, TRBJ2-7,
OR52J3, TOX2, CTC-550B14.10, TMEM150B, C1QB, PLCE1P1, ELF4, GLDN, RP11-490D19.11, ARHGDIA, GEMIN8P3, CYCSP42, VAMP5, RP11-149F8.4, RPSAP23, RP11-605F14.2, NKX2-2, OR52J1P, RP11-294C11.5, OR7E145P, RP11-30M20.1, RP13-52K8.1, CIB4, TNFSF13, WAS,
OR6C2, CD68, ITGB2, FCGR3A, PREP, MTPN, KHSRP, SF3A2, BICDL1, CSK, NANOGNBP3, LY6G6F, USF2, MTND4P33, RP11-252P18.1, OR52K3P, RP1-199H16.6, RP11-8J9.5, GMIP, SUB1, BPIFA4P, RP11-88L20.1, EPOP, AC004383.3, BOP1,
HNRNPA2B1, CPNE9, LIG1, GEMIN2P2, AC074290.1, RHOT1P1, IFI30, TAF15, NR1H3, RUMY1, TRIR, NUCLEOLINP2, GPR33, RYR1, KRT39, ZNF733P, DENND1C, DAZAP1, AC093063.2, CORO1A, CTB-55P19.1, GRAMD4P5, HNRNPA3, COX6CP2, SGO2
